Organism: Homo sapiens
Source: Enrichr library PFOCR Pathways 2023
Set type: genes read from a pathway figure of a published paper
Resource: https://pfocr.wikipathways.org/

Genes (9):
ALDH1A2, CYP26A1, DHRS3, ALDH1A1, RARS1, CYP26C1, CYP26B1, RDH10, ALDH1A3

Gene set: PMC5384626 F1
Study: PMC5384626
